Organism: Caenorhabditis elegans
Source: Gene Ontology annotations
Aspect: molecular function
Evidence codes: IBA biological aspect of ancestor

Genes annotated directly (1):
- T13G4.4 (Hcy-binding domain-containing protein): enables, IBA

GO term: S-adenosylmethionine-homocysteine S-methyltransferase activity
Catalysis of the reaction: S-adenosyl-L-methionine + L-homocysteine = S-adenosyl-L-homocysteine + L-methionine.
Identifier: GO:0008898
Parent terms: is a S-methyltransferase activity; is a S-adenosylmethionine-dependent methyltransferase activity
